spermatogenic failure 83
Rattus norvegicus, Rat Genome Database disease ontology annotations

A spermatogenic failure characterized by asthenozoospermia and multiple flagella morphological defects due to loss in the inner dynein arms that has material basis in homozygous mutation in the DNALI1 gene on chromosome 1p34.3.

Identifier: DOID:0070582
Synonyms: SPGF83
Parent terms: is a autosomal recessive disease; is a spermatogenic failure; is a Asthenozoospermia
Evidence codes: ISO sequence orthology

Genes annotated directly (1):
- Dnali1 (dynein, axonemal, light intermediate chain 1): ISO from OMIM; ISO from ClinVar PMID:25741868
